mesenchymal cell differentiation involved in kidney development
Sus scrofa, Gene Ontology annotations

The process in which relatively unspecialized cells acquire specialized structural and/or functional features that characterize the mesenchymal cells of the kidney as it progresses from its formation to the mature state.

Identifier: GO:0072161
Parent terms: is a mesenchymal cell differentiation; is a cell differentiation involved in kidney development; part of kidney mesenchyme development
Child terms with annotated genes: metanephric mesenchymal cell differentiation (3)
Aspect: biological process
Evidence codes: IEA electronic annotation

Genes annotated directly (1):
- SIX2 (SIX homeobox 2): involved in, IEA

Further genes annotated to more specific terms (3):
OSR1, STAT1, TCF21
